otub2
Homo sapiens, Harmonizome dataset GeneRIF Biological Term Annotations

OTU deubiquitinase, ubiquitin aldehyde binding 2. This gene encodes one of several deubiquitylating enzymes. Ubiquitin modification of proteins is needed for their stability and function; to reverse the process, deubiquityling enzymes remove ubiquitin. This protein contains an OTU domain and binds Ubal (ubiquitin aldehyde); an active cysteine protease site is present in the OTU domain. [provided by RefSeq, Aug 2011] (NCBI Entrez Gene Database, 78990)

Set type: biological term
Association: gene-biological term associations from literature-supported statements describing functions of genes
Measurement: association by literature curation

Genes (4):
OTUB1, TRAF3, OTUB2, TRAF6
